kyphomelic dysplasia
Danio rerio, Alliance of Genome Resources disease annotations

A bone remodeling disease characterized by bowing of the limbs, primarily affecting the femurs that has material basis in homozygous mutation in the CCN2 gene on chromosome 6q23.

Identifier: DOID:0061155
Synonyms: congenital bowing with short bones; KMD; pseudocampomelia
Parent terms: is a autosomal recessive disease; is a bone remodeling disease; is a bone development disease; is a Multiple Abnormalities
Evidence codes: IEA electronic annotation

Associated genes (2):
- ccn2a (cellular communication network factor 2a): implicated via orthology, IEA based on CCN2 (Hsa)
- ccn2b (cellular communication network factor 2b): implicated via orthology, IEA based on CCN2 (Hsa)
